Organism: Mus musculus (genes given as human orthologs)
Source: Harmonizome dataset Allen Brain Atlas Adult Mouse Brain Tissue Gene Expression Profiles
Set type: tissue
Association: gene-tissue associations by differential expression of gene across tissues
Measurement: gene expression by in situ hybridization

High expression (609):
PGK1, TRPM7, OGDH, IGSF23, PCOLCE2, AZGP1, MDH1, IBTK, MIX23, STARD9, MAP2K7, AQP1, SCARF2, APOO, TMEM61, PM20D1, MUL1, PRKDC, NEK9, C4orf51, SUSD1, FOXR1, LIMD1, OGDHL, CYP7A1,
C1QBP, JAK3, OR6F1, PLEKHM2, GPX2, LAMB1, HAGHL, ATG3, SLC31A1, SQSTM1, ALDH2, MIMS1, KL, FKBP2, SRP19, SMG8, HELQ, ABHD2, DDX59, MAP3K4, RECQL4, HADHB, RIT2, ACY3, NDUFB10,
SNAP23, LEMD3, DYNLT3, IGFBP2, NDUFA9, CLDN1, MAP1LC3B, ITPKB, FOXA3, NDUFAF5, FNDC5, CHCHD10, RNF141, NAGLU, CSRP2, CGNL1, UCHL5, CLPTM1, CSGALNACT2, COL11A2, SRP68, NOX1, DMAC2, UQCR10, AUH,
SLC16A1, SF3B2, ASB14, ABCA13, NDUFA3, NDUFAF7, MSH3, NICN1, ANKRD34B, ODR4, TBC1D9, ATP11C, RABGAP1, SDHB, LRPPRC, MISO1, TOP3B, SH2D3C, IFNLR1, CCT2, COG7, TYMP, MRPS10, ELOVL7, CS,
PLEKHN1, FANCM, MKKS, EIF3H, CA5A, MRPL20, EMB, NDUFA10, USP20, CIAPIN1, BOD1L1, DDX52, DPYSL2, APOL2, SCGB3A1, INMT, CFLAR, FBXO7, TCAIM, OSGIN2, ZBTB49, TTR, KRT18, CRISP1, STRA6,
ZNF106, TMEM72, DDX1, MS4A5, ERLIN2, LGALS2, FAM81B, SCAPER, CST3, MDGA1, TPT1, MIER3, UBE2U, GATA1, GAS6, ACAD8, ATP13A2, CDV3, ATG9B, RP1, TMX2, PNPO, CCDC174, GRSF1, GAN,
MAST2, PPIB, ZKSCAN5, METTL15, MSGN1, DSTYK, SOX21, HSPA4L, RAVER1, GLS2, SLC24A5, SV2A, HMOX1, KRT73, DDX49, AARD, MAP1LC3A, PSMC1, AQP11, SERPINF1, ZNF704, IVD, COX7B, LRRC47, FAM135A,
SOSTDC1, COG5, ALDH5A1, PCDHB1, LIN52, NFE2L1, RASSF4, CYP2S1, TC2N, GAS2L1, NDUFB8, ACBD4, PPA1, THOC5, ISCA2, IPO4, MPC2, AP3B2, TTLL7, CLTC, ZFP69, RABEP1, NECAP1, HIGD2A, SRSF9,
ENPP4, BBOF1, DESI2, DEXI, DGLUCY, PLEKHG3, RNF217, TMEM250, SLC22A17, FOLR1, CTSV, VPS29, LY6G5B, TMEM253, IDH3B, NT5C3B, LAMTOR2, CUL4B, CKLF, PPTC7, BLOC1S5, STIP1, RIDA, GTF2F1, DLST,
DMXL1, PRPF18, RNF212, PRR32, DCAF11, PMEPA1, PARG, SLC25A3, GPATCH11, SDAD1, CLK2, USP39, SLC10A6, MRPL34, EIF3J, ABCA4, TBC1D15, CORO6, SELENOO, BICD1, EXOC3L1, LRRC52, HSPA5, TMEM176B, TGFB2,
MTRF1L, TRIM66, TRIM7, LMNTD2, FOXO4, MRPL13, GGA3, RABAC1, TMEM252, MRS2, PHOX2A, RPS17, ATP5MG, PKD2L1, HERPUD1, TXLNG, CATSPER2, DRC7, PDZD7, SLC39A13, GLRX3, YPEL4, KIF9, CPEB2, CYP4F2,
KDM5D, DIP2C, TRAT1, ITGB2, ZNF398, EIF2A, CPT1A, TMEM237, PANX2, CAB39L, MRM1, GTF2E1, UQCR11, TSPYL4, PATJ, SGK1, RIC3, RND2, HFE, INHBA, TRAPPC8, IGDCC4, GPBP1L1, TTC38, SUDS3,
CDS1, OTC, C11orf24, MOXD1, ADGRV1, DDX21, PLEKHH2, CRIP3, WLS, PDPN, MCM8, SLC4A5, PHKG2, DHX37, MARK1, SMIM23, F5, CLN8, CLEC4F, ATAD3A, HYAL2, FAM229B, RLIM, PTPRC, ALDH7A1,
BLOC1S1, ACE, MRPS7, PPP2R3C, CKB, PSTK, PRORP, VSIG10, PRMT9, ZBTB4, CNNM2, KYAT3, BICD2, TTN, STAU2, SRP72, LETM1, FASTKD2, ADAMTSL4, SLC25A39, CPED1, NDUFB5, NDUFA1, WARS1, STAB2,
ZNF326, P3H2, CD69, RHOQ, LAPTM4A, PABIR1, ESRRG, SH3TC1, ELAVL1, FAIM2, NSRP1, NXPE2, AOPEP, SLC25A33, CLDN2, ING1, AHCYL2, KLHL12, LAMA1, WASHC5, PID1, MGAT4B, TYSND1, KIFC3, KIAA2013,
CHCHD7, UCP3, NDUFS3, SHCBP1L, TBX15, PLCL1, ATOX1, DNAJC1, TUBB1, FAU, ATP5MK, ACAD9, CLSTN2, ATP5PO, MAVS, PPP2R2D, FANCA, NELFB, MROH1, KLF1, FZD4, PSMF1, CEP164, OSM, PGP,
RNASET2, WDFY3, MON1A, GAL3ST2, PIP5KL1, GADD45GIP1, NKPD1, TADA2B, PLBD2, GPX4, OLFML1, PABPC1L, CCT3, HNRNPA2B1, C12orf56, MPHOSPH8, KIF1C, SORL1, GTPBP3, SEMA3B, NIPA1, WDR73, SCN1A, PRKAR2A, HNRNPH2,
BOLA1, OCA2, REL, SMPDL3A, CAND1, CABP7, OSBPL7, PRDM11, SLC25A11, UBE2R2, ISCU, LRRC3C, NDUFA5, TMEM192, KLB, MSX1, TSPAN12, FBXO9, KPNB1, PHB1, NPBWR1, STRA13, CLUH, SPSB1, PTRHD1,
LIPT2, PYROXD1, OXLD1, ANGPTL6, AIP, LGALS3BP, KPLCE, MMEL1, CA14, NIT1, DTNBP1, HDHD2, NXN, MOB4, YTHDC2, VCAM1, LUM, FER, IL6R, GPR143, RNASEH1, TP53INP2, ATG2A, RP2, ZNHIT2,
C1orf146, ATP5F1C, USP8, UBE2D2, FXYD1, AGO1, IL11RA, ACBD5, NANOS3, FXR1, ZNF585A, CD82, VEGFD, PRMT3, LDAH, OAT, HECTD1, CEP85, MCM9, IRGQ, PDE12, SAE1, AK3, OR8D4, ZNF329,
FBXO33, CAPN15, NDC1, BEND3, SLC35B3, ADPRH, C16orf86, MIER1, SPAG4, NDUFS8, CGAS, DDX60, SH2D1B, FYTTD1, RGN, RTRAF, ACOT4, POM121L2, ELOVL5, NOM1, MTHFD1, CCDC43, RALGPS1, TMEM207, TAS2R39,
STEAP2, NPM3, SH3BGRL2, OPA1, GOLGB1, SLC18A1, PREP, KBTBD3, COQ6, TMTC3, LRRC10B, PRKAR1A, ZC4H2, TRIM37, SOD3, CLEC4D, GREB1L, CCDC117, TCN2, EBAG9, RAB33B, VPS35L, PLEKHS1, MRPS6, EPHX1,
ZNF276, ENO3, NKIRAS1, MVB12A, EXOSC1, DEPDC5, SUCNR1, SIGLEC8, F13A1, RHOV, STEAP1, COL8A1, C6orf118, TAFA5, ACAD11, GORASP2, MKRN2OS, KLC4, ZNF112, ARL6IP6, TTC39B, MECR, PDHX, COL8A2, KLRD1,
EIF4E2, SGCB, SLC25A17, RBM47, CLDN23, SMAD1, RAP1GAP2, SNORC, CLGN, LRRCC1, PGCKA1, PYGB, TNS1, TRMT2B, KCNH2, CNST, SFXN4, MRPL49, CANX, F11, RUVBL1, TLR8, PBXIP1, IZUMO1, DUSP28,
KCND1, HEMK1, MKNK2, EFS, ZNRF4, HPDL, FSCN3, CDR2L, SLC60A2

Low expression (400):
RAD54B, RNPC3, MISP, LAP3, DAB1, TSPAN14, RPAP2, EPN2, LHX2, DHFR, SPINDOC, TMEM144, SMC4, IL18R1, MIMS2, SERPINA1, THAP1, VSIR, ARHGAP17, KLK12, HOXC12, OPLAH, METAP2, ARG1, FGG,
DNASE1L3, NATD1, CAV3, CDK19, KLHL10, ACO1, APPBP2, FIGLA, EEPD1, EXTL3, IL2RB, DOK3, MGAT1, NCAPH, POLR2C, RHEBL1, TTC8, ZMAT5, RCC1, PLA2G15, LIPG, NEUROD4, SLC16A11, ZSWIM1, SMC5,
BNC1, RNF144B, SECISBP2L, POLR3H, SERPINI2, INPP1, NXNL1, LSM11, SIRPB1, TENM4, KCNH5, LOXL4, CBX2, AMBN, VAX1, RASSF1, TOMM6, GNMT, RAD51AP1, PCDHGA12, ZSCAN20, P3H3, PELI1, FAM180A, MOV10,
SERPINB13, AP5M1, JPH4, SNX24, CDKL5, GSC, PACRGL, EVA1C, HBS1L, ZNF22, CYRIA, SQOR, ARSI, KRI1, UCMA, PPP1R9B, TMEM213, BTBD3, PRMT2IP, ARPP21, LITAF, GET4, SPTLC3, PLB1, CDCA5,
CHST6, LRRC25, SHTN1, AIPL1, XRCC2, GRPR, CDH16, TNRC18, ZPR1, PIERCE2, PPWD1, RIMS2, RAB5C, E2F1, MTMR9, DPF1, RP1L1, SLC17A9, BRINP1, GTF2E2, DHRS11, CRLS1, IFT57, SSTR4, EIF3M,
OR8H1, RASL10A, ARG2, F2RL1, PQBP1, ACSF3, TLCD4, CHST4, SLC17A4, FUBP1, LHX6, PCDHA7, XPO1, SSH2, SKA2, GCH1, TGFB1I1, PRSS12, STMN4, DGKK, MUC13, SERPINA10, ZSWIM3, PLEKHG5, CDCA3,
MAN1C1, RPS6KB1, VMA22, RARS2, THBS4, MYADM, EFNA5, CHST9, CBR3, ANGPT2, CRY2, METTL22, MTERF4, ARHGEF6, NARS2, HSD17B4, ETV4, SGCZ, RCAN1, TOP2A, AVP, LAMC1, CNGA1, NUP88, UQCC4,
NFU1, AADAC, SSH3, LRRC42, HS3ST1, PRKAG2, MAJIN, PLAC1, PGLS, ARHGEF2, FERMT1, GAB3, PRSS23, POP4, NTM, ILKAP, SEBOX, NUPR1, SORCS3, PLK4, SPINK1, NOP16, CCDC59, MICAL1, H2AC15,
CD300E, SSRP1, DUOXA1, MID1IP1, MCM3, CCN3, DNTTIP1, CDC25C, NABP2, MARCKSL1, GABRA4, ETV5, GIN1, EPHA7, EIF4EBP2, MUC15, CD300C, POF1B, SHANK3, SSTR1, TMCC3, HGD, SLC66A1, CALB1, RBM19,
SLC38A11, LECT2, DSG1, DGKG, CDH4, LPAR4, S100G, CERCAM, MYOZ1, DKKL1, B3GNT3, UNG, GNAO1, YY1, SLC25A38, VASH1, GLOD4, LIX1, PES1, PLPPR5, GRK5, KCNQ5, ITGB7, BRD3, CDKN1B,
SLC6A6, RFC3, CZIB, SLC14A2, GLOD5, RGS18, CUL2, MFAP2, MYO1G, SPATA2L, SCYL3, ARF3, CLDN8, TBC1D16, GOLGA7, MPZL1, B3GALNT1, TRAF1, CD5, LINGO1, NOX4, CSN3, PLXNC1, CA4, RNASE10,
SGCE, CCDC169, LRIT2, KCNK16, ERLEC1, WDR5, KRAS, NR3C1, RAMP1, FCER2, BCL11B, GRHL1, MATN1, PRKAR2B, PCSK1, KCNJ6, CASP4, SI, HTRA1, CIMIP5, CCL28, RETREG1, GABRB2, RIMS3, TMEFF1,
NPY, FGD2, BHLHA15, RBSN, GDF6, XKR4, ILF2, DDX39B, VTI1B, SYPL2, P2RX1, GSC2, C14orf39, HSPA1L, ACTL9, PAN3, POU2F1, TRAFD1, FAT4, PKDREJ, KCNB1, CINP, ZDHHC4, TREM1, PDE4B,
PPP2R2C, PTDSS2, MRNIP, ST8SIA2, NUDT21, DDAH1, PFAS, P2RX7, SNX11, SMPD4, OR10S1, OR10P1, CRACDL, BCL7C, NR4A1, STC2, KDM3A, LYZL1, RORB, NME3, KIF4A, METTL8, SPP2, TBC1D10A, MLF2,
AUP1, EFCAB6, NPY1R, SLC33A2, SLC9A9, CCIN, POU4F3, VPS37C, PTPRU, SNRNP70, ENOX1, HTR1A, PROC, HACD2, UHRF1, TBR1, CR1L, TMEM121B, POLR2H, NMD3, C1orf185, HP, STAT5B, FLI1, DSC3,
HARS2, SUGP2, PRSS16, PHF23, GBP5, CCDC77, RSPO4, SUMO2, THAP2, TUBG2, SLX9, TCEAL7, SLC31A2, DYNC1LI1, MIOS, C3AR1, HRAS, NAA35, LONRF3, UBE2H, ZEB2, HPS1, TMC8, APBB1IP, PDE1A

Set: periventricular stratum of r5Ve
